GO term: catalase complex
Species: Rattus norvegicus
Database: Gene Ontology annotations
Description: A protein-containing complex that is capable of catalase activity.
Identifier: GO:0062151
Parent terms: is a oxidoreductase complex
Aspect: cellular component
Evidence codes: IEA electronic annotation; ISO sequence orthology

Genes annotated directly (1):
- Cat (catalase): part of, IEA; ISO
